# Arteritis

Organism: Homo sapiens
Source: Rat Genome Database disease ontology annotations
Evidence codes: EXP inferred from experiment

INFLAMMATION of any ARTERIES.

Genes annotated directly (3):
- PON1 (paraoxonase 1): EXP from CTD PMID:19022366
- PROC (protein C, inactivator of coagulation factors Va and VIIIa): EXP from CTD PMID:17139375
- CYP1A1 (cytochrome P450 family 1 subfamily A member 1): EXP from CTD PMID:19022366

Further genes annotated to more specific terms (37):
CHI3L1, HLA-B, VEGFA, IL2, CSF2, GFRA1, JAG1, MLX, MMP3, HLA-DRB1, IL21R, MMP2, TLR4, FCGR2A, SEPTIN5, IL17A, IL18, MMP9, DLL1, NOS2, HLA-A, CRP, AGER, MBL2, CCL2,
GDNF, IFNG, ADA2, PTPN22, FGF2, CX3CL1, FBN1, ELN, MFGE8, FCGR3A, IL4, MYH11

Identifier: DOID:9002564
Synonyms: Arterial Inflammation; Arteritides
Parent terms: is a vasculitis
Child terms with annotated genes: temporal arteritis (23); Takayasu's arteritis (9); polyarteritis nodosa (8)
